POMK (protein O-mannose kinase)
Homo sapiens, KEA3, GTEx.coexp library

Content: genes co-expressed with the kinase across GTEx samples

Co-expressed genes (300):
ACTR2, SNORD17, UGGT1, RNASEH1, APOOL, NOC3L, TPI1P2, PCLAF, FBXO22, ZBED4, ZNF699, ZSCAN23, PTCD2, CHEK1, LINC00449, TNPO1, CKAP2L, ACTR8, SMC4, MTDH, KIF14, FAM24B, TRIM44, TMCC1-DT, EXO5,
PPAT, METTL2A, TARS1, DNAJC14, SMCR8, DCLRE1A, GINS4, CCNF, STAT1, DSCC1, XPOT, SLX4IP, MND1, PRIM1, ALG10, HAUS2, ZNF45, PURPL, IARS1, SLC16A1-AS1, DDX6, GARS1, XRCC2, METTL13, STIL,
ZNF619, KIAA1586, ATAD5, UBL7-DT, SHQ1, FEN1, MTX3, EIF2S2, GSTCD, PAICS, UTP14A, TNPO3, KIF20B, NCAPG2, BRCC3, TRIM56, MCM10, RECQL, TUBB, SNRPE, BRCA2, CIP2A, LINC01775, C4orf46, ABCE1,
CENPE, ZNF724, ASPM, RAB3GAP2, CYP51A1, NDC80, SKA1, ERCC6L, WDR3, SGO1, MTPN, GNPNAT1, NAA15, CENPBD1P, KTI12, NIFK, CENPF, GTPBP4, LEO1, FBXO5, HMMR, TGS1, POLR1F, PCDHGA11, RAD54B,
WDR12, RUMY2, SKA3, TIMM8A, EIF2AK4, PRR11, SRP72, IGF2BP3, ATIC, CENPK, CPSF2, CLSPN, ZBTB24, PHAX, ULBP3, SCARNA22, BRIX1, RAN, GTF2H3, DPH5, DCAF13, PARS2, COA7, ZFP69B, MIR34AHG,
GNL3L, DHX33, MAD2L1, RAD51AP1, TSR1, CTR9, ZNF813, ZBED6, RPL7L1, RUMY1, ZC3HAV1L, ALG10B, LNCTAM34A, YY2, FASTKD3, SP2-AS1, POLR1G, CENPA, EXO1, MRM2, SMG8, NANP, NCAPG, C5orf34, PIMREG,
POLE2, RFC3, SNHG3, YARS2, WDHD1, ZNF221, ANKRD33B, PPP1R8, KIF4A, NRAS, MAP10, MKI67, HEATR1, ESCO2, PGBD4, PIF1, HGH1, ZNF597, TMX1, TAF1B, SPC25, WDR89, TIGAR, CHRNA5, KPNB1,
GTF2H2C, SIKE1, PDP2, MFAP1, ZNF225, KNOP1, EMC1, GART, DARS2, POLH, NCAPD2, TRIAP1, LINC00471, SASS6, ARHGAP11A, SLC9A7, WDR4, ZNF557, LMNB2, ZNF695, NIPA2, CHAMP1, PCNA, ERCC8, TFDP1,
RBL1, OPN3, MELK, CCNA2, MGAT2, TIPIN, SMC2, CDC23, ZNF669, TYMS, UCK2, ZNF215, KRR1, PRKDC, ZNF84, SRR, NEIL3, CEP55, GATC, INTS2, RNF6, LCMT2, DCUN1D5, POLR3G, LINC01204,
SHCBP1, SLC7A6OS, CYB5R5, ZNF283, E2F7, MED1, SAAL1, NUSAP1, NDC1, TTF2, TMPPE, FANCB, BORA, SMG1P6, POP1, RUMY4, NUP37, GPHRB, ZNF749, ZNF623, ASCC3, ZSCAN20, METTL15, MARS2, SRSF10,
ZNF485, WDR76, PDF, PFAS, PUS7L, UTP23, POLQ, SKP2, ZBTB6, DNAAF2, DENR, MCM2, ALG11, MTERF1, NIP7, SPTY2D1, ZNF670-ZNF695, FIGNL1, NOL11, CENPI, KLHL9, RAD50, ANAPC1, CCT5, KIF23,
RIOK2, POLR1B, ITGA4, FAM111B, TIPRL, BOLA2, INSYN2B, ZNF770, PALB2, ZNF625, ZNF805, GNAS-AS1, NCBP1, KIF11, DLGAP5, UBE2T, ECT2, WDR36, GUSBP5, LINC01572, TAF1A, CENPL, ZNF264, RFC4, RPS17
